Organism: Homo sapiens
Source: Enrichr library Rare Diseases GeneRIF ARCHS4 Predictions
Set type: genes associated with a disease
Resource: https://www.ncbi.nlm.nih.gov/gene/about-generif

Genes (200):
EFEMP2, ISLR, ANTXR1, THY1, ADAMTS2, LPAR1, LTBP1, THBS2, ELN, DDR2, COL5A1, B3GNT9, SRPX, PRRX1, SLC12A4, BDKRB2, P3H3, LOXL1, COL3A1, EXT1, PCDHGA12, LAMA4, LAMB2, TIMP2, ITGBL1,
ANXA5, PTK7, CD151, NFATC4, CTIF, SH3PXD2A, EHD2, C1R, CHPF2, KDELR3, LRP1, ITGB1, PTPRM, ARHGEF17, SERPINH1, ADAM9, PLOD1, CRIM1, SEC61A1, POFUT2, CCN2, TGFBI, RAB11FIP5, TNS3, MRC2,
CTHRC1, EMILIN1, ABL1, ITGB5, COL5A2, PXDN, VASN, DKK3, FERMT2, RRBP1, CALU, MXRA5, THBS1, LGALS1, TSPAN9, CEMIP, ADAM33, FNDC3B, FBLN5, CYTH3, LAMC1, FBN1, PCOLCE, GPX8, SCARF2,
NFE2L1, CTSK, CD248, RCN3, TPM4, EPAS1, COL1A2, AFAP1, PRRX2, OSMR, MAP4, CDC42BPB, EVC, MRGPRF, FBLN1, MYLK, SASH1, GAS6, CYB5R3, CHPF, IGFBP4, COL16A1, BGN, CLMP, PCDHGB5,
PAMR1, QSOX1, ANGPTL2, FAM114A1, RPS6KA2, LAMA2, MYL9, PARVA, MICAL2, LMNA, SLIT3, MFGE8, ITGA11, ALDH1L2, SVEP1, COL6A2, ATP2B4, H6PD, MXRA7, FN1, FBLN2, FSTL1, PODN, SYDE1, RRAS,
SSC5D, TAGLN, NBL1, VEGFC, IL6ST, SNX9, MYO1C, LOX, FKBP10, HDLBP, SNX33, CREB3L1, GNG12, KANK2, ADGRA2, GPC1, FKBP9, NID1, ZCCHC24, CNOT12, HEG1, ACTN1, MXRA8, LRRC32, CDH11,
PXDC1, CALD1, TRAM2, STC2, MMP14, KIRREL1, MMP2, SLC39A7, JCAD, COL4A2, LOXL2, FRMD6, NTN4, NDST1, LMO7, LTBP2, GREM1, C1S, GALNT5, IGFBP6, RECK, DAB2, CKAP4, MARVELD1, CLIC4,
TEAD1, BMP1, MYOF, LAMB1, PDGFRB, COL6A3, NIBAN2, COL1A1, NID2, LIMA1, CYBRD1, COL12A1, WNT5B, IGFBP7, TWIST2, COL6A1, ITGAV, HTRA1, SPARC, SEC24D, COPZ2, CCDC80, CD81, CAVIN1, CRTAP

Gene set: Myopia 6
